GO term: filopodium tip
Species: Xenopus tropicalis
Database: Gene Ontology annotations
Description: The end of a filopodium distal to the body of the cell.
Identifier: GO:0032433
Parent terms: is a cellular anatomical structure; part of filopodium
Aspect: cellular component
Evidence codes: IBA biological aspect of ancestor; IEA electronic annotation; ISS sequence or structural similarity

Genes annotated directly (7):
- myo3a (myosin IIIA): located in, IEA | is active in, IBA
- vil1 (villin 1): located in, IEA
- osbpl3 (oxysterol binding protein like 3): located in, IEA
- morn4 (MORN repeat containing 4): located in, IEA
- abitram (actin binding transcription modulator): located in, ISS | is active in, IBA
- fmr1 (fragile X messenger ribonucleoprotein 1): located in, ISS; IEA
- myo3b (myosin 3b): is active in, IBA
